Disease: Hepatic Veno-Occlusive Disease
Species: Homo sapiens
Database: Comparative Toxicogenomics Database
Identifier: MESH:D006504

Marker or mechanism genes (4):
- CSF3 (colony stimulating factor 3): PMID 8602625
- OCLN (occludin): PMID 17015055
- THBS1 (thrombospondin 1): PMID 35357534
- A: PMID 32937126
